Disease: Hypoplastic Left Heart Syndrome
Species: Homo sapiens
Database: DisGeNET, curated associations
UMLS: C0152101
Class: Disease or Syndrome

Associated genes (5):
- NKX2-5 (NK2 homeobox 5): score 0.81; CTD, ORPHANET; 3 papers
- GJA1 (gap junction protein alpha 1): score 0.70; CTD, GENOMICS_ENGLAND, ORPHANET; 3 papers
- SAP130 (Sin3A associated protein 130): score 0.50; CTD; 1 papers
- PCDHA9 (protocadherin alpha 9): score 0.30; CTD; 1 papers
- PCDHA13 (protocadherin alpha 13): score 0.30; CTD; 1 papers
